Transcription factor: ZNF43 (zinc finger protein 43)
Species: Homo sapiens
Database: ChEA3, ARCHS4 co-expression library
Content: the 300 genes whose expression follows the factor's most closely across public RNA-seq samples

Co-expressed genes (300):
TRIM13, IGLJ4, PPIAP16, SDF4, INTU, TIGD1, SZRD1, GRAMD4P2, CCDC90B, U2AF2, RAB35, MINK1, UPF1, FBXO15, MMS22L, RAB5C, ZNF626, RAB1B, P4HB, LRRC59, ATXN7L3, ZNF738, CAPNS1, NUCB1, GNB2,
MOGS, APH1A, MGAT4B, TTC19, ZNF891, RO60, NFE2L1, HELLS, ISY1-RAB43, FLII, SEC61A1, GANAB, ZNF471, ZNF431, PPP1R9B, NELFB, ZNF850, SLC22A25, FAM228B, FAM221A, WDR1, ZNF826P, CHMP4B, DPPA2P2, LIMS4,
CENPB, LAMP1, CBX5, ARHGDIA, RNFT2, ZBTB8B, GRINA, ZNF519, TMSB15A, DNAJC5, ZNF713, PPP6R1, ZNF321P, PRPF19, ZNF793, INPPL1, ZNF708, LASP1, SOX11, NXNL2, BAG6, YKT6, ZDHHC15, CLUH, ZNF69,
MRPL42, PRKCSH, TAOK2, NREP, SRP9, HCAR1, NOP9, TRAF7, IRAK1, EIF4E, GNB1, ARF3, EIF4G1, N4BP2, ZNF8, PLEKHA5, SH3BP5L, EFCAB3, MYH9, RPS6KA4, HDGF, KIR3DX1, AKT1, TPH2, TMEM259,
STMN1, FGF13, ZNF681, ASPA, CHPF2, DVL1, TCF23, ERF, RANBP17, ZNF814, TLN1, CCDC122, CTDNEP1, FZD3, PLEKHM2, WNK3, ZNF675, NACC1, TRIM73, CYP27C1, TEX9, FAM120A, ANXA11, TPD52L2, IZUMO2,
OLA1P3, ZNF100, PNPLA6, ZNF670-ZNF695, TMEM232, ATP1A1, ASB3, ESRRA, ZNF254, INSL6, CLPTM1, SUPT6H, PKM, ACTN4, CCDC169, PKD1L2, NIBAN2, TRIM60P11Y, KCNV1, ZNF598, SCAF1, SLC4A2, PRKACA, ZBTB8A, PTPA,
PTBP2, TFE3, MEIOC, PCDHA4, SBF1, TLE5, AP4S1, ZNF93, TBL1XR1, MORF4L1, EHBP1L1, PRRC2A, ZNF667, CXADR, SPATA6L, HNRNPUL2-BSCL2, RPAP2, ZBTB7B, AKT1S1, GALR1, NOMO2, SKA1, HNRNPL, IPO5P1, HDLBP,
INTS1, ZNF286A, CIC, INF2, TBC1D9B, PCNX3, GPR19, BAZ2B, LRRC49, PLXNB2, MFN2, ENAH, FRK, ZNF486, SART1, SMG5, IRAK1BP1, OR7D2, GIPC1, NANOG, MPV17L, SANBR, CFAP92, MYO1C, OGFR,
FAM227A, CFAP69, CDC42BPB, TMED9, PAAF1, TMEM266, KLF16, ZNF426, ANKRD52, LRP10, MCF2L2, NPFFR1, TRIM25, ZNF677, FNBP1L, ZNF665, ANAPC2, ZNF99, HDAC2, RER1, CANT1, SLC39A7, SKIDA1, PPP1R12C, LHFPL5,
FSIP2, USP49, BLTP2, ZNF320, PCDHA10, ZNF273, PIEZO1, PKN1, DNM2, SCYL1, HYKK, ZNF674, CCDC30, RAD23B, GLB1L3, CAPN1, CORO1B, BNIP3P27, ARFGAP1, IFT81, CCDC150, CA5A, ZNF562, LINC02210, HTN1,
VARS1, TMEM212, PES1, MTF2, OAZ1, ZNF90, ZDHHC5, POTEC, ADAM15, ZNF382, PDCD6IPP2, SNRNP70, SPTLC3, GPR137C, UBE2Z, CYB5R5, HNRNPUL1, ZNF286B, PPP5D1P, CSNK1G2, ANXA6, ORC4, ZNF865, KDM5C, ELF4,
CA14, SHPRH, UBA6, SBNO2, FBRS, ODF2L, ZNF124, EFCAB6, PGAP6, USP5, UBE2M, SEPTIN9, TBC1D32, ZNF568, SND1, TUT4, SSBP2, KIF1C, TRIM59, CERS2, ZNF605, GJC1, ZNF506, CCDC125, SCART1
